# Simpson-Golabi-Behmel syndrome type 2

Organism: Xenopus laevis
Source: Alliance of Genome Resources disease annotations
Evidence codes: IEA electronic annotation

A syndrome that has material basis in mutation in the OFD1 gene on chromosome Xp22 and is characterized by developmental delay, macrocephaly, and respiratory problems.

Associated genes (1):
- ofd1.L (oral-facial-digital syndrome 1 L homeolog): implicated via orthology, IEA based on OFD1 (Hsa)

Identifier: DOID:0080342
Synonyms: SGBS2
Parent terms: is a X-linked recessive disease; is a syndrome; is a Multiple Abnormalities
